microRNA set: Lgr6
Species: Mus musculus
Database: miEAA, miRTarBase mature

microRNAs (1):
mmu-miR-7b-5p
